Gene list: PMC9589005-mmc2.xlsx-DP DN 5-Unnamed 0
Species: Homo sapiens
Database: Enrichr library Rummagene signatures
Study: PMC9589005
Set type: gene sets mined from supplementary tables of open-access papers
Resource: https://rummagene.com/

Labelled down (14):
- RPS26 (ribosomal protein S26)
- TBC1D4 (TBC1 domain family member 4)
- KLRB1 (killer cell lectin like receptor B1)
- TIGIT (T cell immunoreceptor with Ig and ITIM domains)
- RGS1 (regulator of G protein signaling 1)
- FOS (Fos proto-oncogene, AP-1 transcription factor subunit)
- CREM (cAMP responsive element modulator)
- RNF19A (ring finger protein 19A, RBR E3 ubiquitin protein ligase)
- GPR183 (G protein-coupled receptor 183)
- CXCR4 (C-X-C motif chemokine receptor 4)
- GLUL (glutamate-ammonia ligase)
- MAF (MAF bZIP transcription factor)
- RPS26P11 (ribosomal protein S26 pseudogene 11)
- WDR74 (WD repeat domain 74)
